LEVOTHYROXINE
Homo sapiens, Enrichr library DGIdb Drug Targets 2024

Set type: protein targets of a drug or compound
Resource: https://dgidb.org/

Genes (13):
NFE2L2, NOX3, NKX2-5, SLCO1B1, TBL1X, TSHB, THRA, SERPINE1, THRB, THBD, PPARG, PAX8, F9
